# calcium ion transmembrane import into cytosol (GO:0097553)

Organism: Mus musculus
Source: miEAA, GO Annotations indirect mature

microRNAs (27):
mmu-miR-122-5p, mmu-miR-15a-5p, mmu-miR-17-5p, mmu-miR-185-5p, mmu-miR-1943-5p, mmu-miR-199a-5p, mmu-miR-204-5p, mmu-miR-214-3p, mmu-miR-216a-5p, mmu-miR-216b-5p, mmu-miR-223-3p, mmu-miR-24-3p, mmu-miR-26a-1-3p, mmu-miR-26a-5p, mmu-miR-297a-5p, mmu-miR-301b-3p, mmu-miR-329-3p, mmu-miR-339-5p, mmu-miR-3473a, mmu-miR-34b-5p, mmu-miR-362-3p, mmu-miR-425-5p, mmu-miR-466i-3p, mmu-miR-760-5p, mmu-miR-882,
mmu-miR-883b-5p, mmu-miR-9-5p
